# signaling

Organism: Homo sapiens
Source: Gene Ontology annotations
Aspect: biological process
Further genes annotated only to more specific terms: 4823
Evidence codes: IBA biological aspect of ancestor; IDA direct assay; IEA electronic annotation; IEP expression pattern

The entirety of a process in which information is transmitted within a biological system. This process begins with an active signal and ends when a cellular response has been triggered.

Genes annotated directly (6):
- CCR5 (C-C motif chemokine receptor 5): involved in, IEP PMID:12032188
- ANG (angiogenin): involved in, IDA PMID:2457905
- APPL2 (adaptor protein, phosphotyrosine interacting with PH domain and leucine zipper 2): involved in, IBA
- TGFB2 (transforming growth factor beta 2): involved in, IDA PMID:16227582
- APPL1 (adaptor protein, phosphotyrosine interacting with PH domain and leucine zipper 1): involved in, IBA
- CCL3 (C-C motif chemokine ligand 3): involved in, IEP PMID:12032188

Genes annotated directly: involved in, IEA (45):
- RAB11FIP2 (RAB11 family interacting protein 2)
- DLGAP1 (DLG associated protein 1)
- DLGAP4 (DLG associated protein 4)
- PTCHD1 (patched domain containing 1)
- TNFSF13B (TNF superfamily member 13b)
- CGB1 (chorionic gonadotropin subunit beta 1)
- TNFSF14 (TNF superfamily member 14)
- TSHB (thyroid stimulating hormone subunit beta)
- LHB (luteinizing hormone subunit beta)
- TNFSF13 (TNF superfamily member 13)
- CRB1 (crumbs cell polarity complex component 1)
- GHRL (ghrelin and obestatin prepropeptide)
- CHRNG (cholinergic receptor nicotinic gamma subunit)
- CHRNA1 (cholinergic receptor nicotinic alpha 1 subunit)
- TNFSF10 (TNF superfamily member 10)
- EFNA5 (ephrin A5)
- TNFSF11 (TNF superfamily member 11)
- TNFSF15 (TNF superfamily member 15)
- CGB3 (chorionic gonadotropin subunit beta 3)
- CNR1 (cannabinoid receptor 1)
- GHSR (growth hormone secretagogue receptor)
- DLGAP3 (DLG associated protein 3)
- DLGAP2 (DLG associated protein 2)
- LTA (lymphotoxin alpha)
- DLGAP5 (DLG associated protein 5)
- CPE (carboxypeptidase E)
- TNFSF4 (TNF superfamily member 4)
- GPR176 (G protein-coupled receptor 176)
- TSPAN32 (tetraspanin 32)
- CGB2 (chorionic gonadotropin subunit beta 2)
- EFNA2 (ephrin A2)
- MLNR (motilin receptor)
- TNFSF8 (TNF superfamily member 8)
- EDA (ectodysplasin A)
- NOS1 (nitric oxide synthase 1)
- FSHB (follicle stimulating hormone subunit beta)
- TNFSF9 (TNF superfamily member 9)
- CHRNE (cholinergic receptor nicotinic epsilon subunit)
- EFNA4 (ephrin A4)
- CNR2 (cannabinoid receptor 2)
- CGB7 (chorionic gonadotropin subunit beta 7)
- CD40LG (CD40 ligand)
- TNF (tumor necrosis factor)
- LTB (lymphotoxin beta)
- CHRNA7 (cholinergic receptor nicotinic alpha 7 subunit)

Identifier: GO:0023052
Synonyms: biological signaling; signaling process; signalling
Parent terms: is a regulation of biological process
Child terms with annotated genes: signal transduction (4586); cell-cell signaling (719); extracellular matrix-cell signaling (4)
